Organism: Schizosaccharomyces pombe
Source: PomBase single-locus phenotype annotations

Genes whose perturbation gives this phenotype (1):
- mto1 (gamma tubulin complex linker Mto1): mto1delta (deletion, microscopy) PMID:15772152

Phenotype: normal mitotic spindle orientation correction
A cellular process phenotype observed in the vegetative growth phase of the life cycle in which mitotic spindle orientation correction is normal (i.e. indistinguishable from wild type). Spindle orientation correction is the process by which a spindle that has formed in, or moved into, an incorrect orientation is restored to the correct orientation (parallel to the long axis of the cell).
Identifier: FYPO:0004726
Synonyms: normal correction of mitotic spindle orientation; normal mitotic spindle orientation correction during vegetative growth; normal repair of mitotic mono-orientation defect; normal spindle orientation correction during mitosis
Parent terms: is a normal cellular process during vegetative growth
